loading
Homo sapiens, Harmonizome dataset GeneRIF Biological Term Annotations

Set type: biological term
Association: gene-biological term associations from literature-supported statements describing functions of genes
Measurement: association by literature curation

Genes (181):
KAT7, ITGB3, CDK2, ATOX1, TERF2IP, DTNBP1, TAC1, TNFRSF11B, ABCA1, PDIA3, ATP2B2, CDKN1A, MAPK1, PLIN1, PIN1, ITGA2, POLR2M, STAT3, ABCB1, CP, VEGFA, CDT1, NR4A1, SLC39A14, FAM111A,
GHRL, CDH1, ATRX, FEN1, SIRT1, MCM2, TICRR, CYP3A4, VDR, CALR, TSN, POT1, HDAC11, MCOLN3, BMP2, HFE, MCM6, RRAGB, SLC40A1, NR4A3, SMARCA4, CYP2C19, CARM1, DTL, SET,
CD74, PRKCZ, XPO1, RAN, MMP3, REN, NR4A2, YBX1, GAST, ABCA7, COL2A1, MCM4, RAD51, MAML1, HLA-B, ABRA, RAPGEF3, ALB, TP53, COMT, NOS3, CCN2, SMARCA2, PCNA, NIPBL,
CFH, SF3B1, TOPBP1, AGO1, KIF2C, HAMP, BMP7, COMP, CD47, CBX5, CENPT, EIF3E, ACAT1, AGO2, UBE2D1, COL3A1, CEP152, CDK9, FKBP5, THOC5, PSAP, ALAS2, RAP1A, FANCD2, NISCH,
FGF2, PPARA, CYP8B1, EIF4A3, SMARCA5, TARDBP, PLD1, IL1B, NOTCH3, TAP1, GSK3B, STN1, APOB, BRCA2, RAB35, TAP2, PLTP, HRAS, CIITA, HIF1A, SLC11A1, WDHD1, MTUS2, FGG, SOS1,
GSTP1, ABCA3, ITGAV, CREBBP, LLGL1, SLC4A2, RPA1, PTN, ARF6, TP53BP2, DDX11, FEZ1, BIK, EGFR, HSP90AA1, TERF1, BDNF, HOPX, ILF3, ARF1, MCM10, IL6, PLIN2, BRIP1, TRPC3,
AGO4, NOTCH1, VASP, NEK1, CCN1, SQSTM1, LILRB2, TRPC4AP, ATM, PTH, ITGB1, TNFRSF1A, ADRB1, HELQ, ELN, DAXX, APOA1, HLA-DMA, PPARGC1B, SAMHD1, NME1, CD1B, TGFB3, CD36, NOTCH4,
PPP1R13L, CCL2, KRAS, TRPC4, NOTCH2, IGF1
